autosomal recessive intellectual developmental disorder 61
Xenopus tropicalis, Alliance of Genome Resources disease annotations

An autosomal recessive intellectual developmental disorder that has material basis in homozygous mutation in the RUN and SH3 domain containing 2 gene (RUSC2) on chromosome 9p13.

Identifier: DOID:0080239
Synonyms: Alwadei syndrome; autosomal recessive mental retardation 61; INTELLECTUAL DISABILITY, AUTOSOMAL RECESSIVE 61; MRT61
Parent terms: is a autosomal recessive intellectual developmental disorder
Evidence codes: IEA electronic annotation

Associated genes (1):
- rusc2 (RUN and SH3 domain containing 2): implicated via orthology, IEA based on RUSC2 (Hsa)
